# SATB2 (SATB homeobox 2)

Organism: Homo sapiens
Source: RegNetwork

Targets (3):
PIAS1, TP63, UPF3B
